Organism: Escherichia coli K-12
Source: Gene Ontology annotations
Aspect: cellular component
Evidence codes: IBA biological aspect of ancestor; IDA direct assay; IPI physical interaction; NAS non-traceable author statement

Genes annotated directly (16):
- rcsA (DNA-binding transcriptional activator RcsA): part of, IPI PMID:10702265
- rcsB (DNA-binding transcriptional activator RcsB): part of, IPI PMID:10702265; IPI PMID:20189963; IPI PMID:26635367; IPI PMID:29487239
- bglJ: part of, IPI PMID:26635367
- argR: part of, IDA PMID:8594204; IBA
- fhlA (DNA-binding transcriptional activator FhlA): part of, IDA PMID:8034727
- flhD: part of, IPI PMID:16337229
- malT (DNA-binding transcriptional activator MalT): part of, IPI PMID:11709169; IPI PMID:37582800
- gadE (DNA-binding transcriptional activator GadE): part of, IPI PMID:20189963
- H-NS: part of, NAS PMID:10778755
- malY: part of, IPI PMID:37582800
- hha (hemolysin expression-modulating protein Hha): part of, NAS PMID:10778755
- pspF: part of, IPI PMID:19804784
- pspA (phage shock protein A): part of, IPI PMID:19804784
- matA: part of, IPI PMID:26635367
- flhC: part of, IPI PMID:16337229
- nikR (DNA-binding transcriptional repressor NikR): part of, IDA PMID:12970756

Further genes annotated to more specific terms (34):
- birA (DNA-binding transcriptional repressor/biotin-)
- chpB (endoribonuclease toxin ChpB)
- chpS (ChpS antitoxin of the ChpB-ChpS toxin-antitoxin system)
- cnu (H-NS- and StpA-binding protein)
- dinJ (antitoxin/DNA-binding transcriptional repressor DinJ)
- hicA (mRNA interferase toxin HicA)
- hicB (antitoxin of the HicA-HicB toxin-antitoxin system/ DNA-binding transcriptional repressor HicB)
- higA (antitoxin/DNA-binding transcriptional repressor HigA)
- higB (ribosome-dependent mRNA interferase toxin HigB)
- hipA (serine/threonine-protein kinase toxin HipA)
- hipB (antitoxin/DNA-binding transcriptional repressor HipB)
- mazE (antitoxin of the MazF-MazE toxin-antitoxin system MazE)
- mazF (endoribonuclease toxin MazF)
- modE
- mqsA (antitoxin of the MqsRA TA system/DNA-binding transcriptional repressor MqsA)
- mqsR (mRNA interferase toxin MqsR)
- prlF (antitoxin PrlF)
- relB (antitoxin/DNA-binding transcriptional repressor RelB)
- relE (mRNA interferase toxin RelE)
- rnlA (RNase LS, toxin of the RnlAB toxin-antitoxin system)
- rnlB (antitoxin RnlB)
- rpoD (RNA polymerase sigma factor RpoD)
- rpoE (RNA polymerase sigma factor RpoE)
- rpoS (RNA polymerase sigma factor RpoS)
- rsd
- rseA (anti-sigma-E factor RseA)
- rseB (anti-sigma factor stabilizing protein RseB)
- rssB
- yafN (antitoxin YafN)
- yafO (ribosome-dependent mRNA interferase toxin YafO)
- yafQ (ribosome-dependent mRNA interferase toxin YafQ)
- yefM (YefM antitoxin of the YoeB-YefM toxin-antitoxin pair and DNA binding transcriptional repressor)
- yhaV (ribosome-dependent mRNA interferase toxin YhaV)
- yoeB (ribosome-dependent mRNA interferase toxin YoeB)

GO term: transcription regulator complex
A protein complex that is capable of associating with DNA by direct binding, or via other DNA-binding proteins or complexes, and regulating transcription.
Identifier: GO:0005667
Parent terms: is a protein-containing complex
Child terms with annotated genes: transcription repressor complex (27); sigma factor antagonist complex (7); ModE complex (1)
